Organism: Homo sapiens
Source: Harmonizome dataset DisGeNET Gene-Phenotype Associations
Set type: phenotype
Association: gene-phenotype associations curated from genetic association studies
Measurement: genetic association by data aggregation from genome-wide association and other genetic association studies

Genes (8):
SMAD4, NT5E, GNAS, FAM111B, BRCA2, RUNX2, CBFB, FRZB

Gene set: Heterotopic Ossification
Link: https://www.disgenet.org/browser/0/1/0/C0029396
